Organism: Homo sapiens
Source: Orphanet rare diseases and associated genes

Associated genes (2):
- HNF1B (HNF1 homeobox B): disease-causing germline mutation(s) (loss of function), PMID:36282544
- WNT4 (Wnt family member 4): disease-causing germline mutation(s), PMID:18182450

Disease: Mayer-Rokitansky-Küster-Hauser syndrome type 2
A form of Mayer-Rokitansky-Küster-Hauser syndrome, characterized by congenital aplasia of the uterus and upper two-thirds of the vagina that is associated with at least one other malformation such as renal, vertebral, or, less commonly, auditory and cardiac defects.
Identifier: ORPHA:2578
Parent terms: is a Syndromic anorectal malformation; is a Mayer-Rokitansky-Küster-Hauser syndrome
